Organism: Mus musculus
Source: Mouse Genome Informatics, Mammalian Phenotype annotations of single-gene genotypes

Genes whose perturbation gives this phenotype (3):
- Zdhhc21 (zinc finger, DHHC domain containing 21): Zdhhc21<dep>/Zdhhc21<dep> PMID:19956733
- Hr (Hr, lysine demethylase and nuclear receptor corepressor): Hr<rh-bmh>/Hr<rh-bmh> PMID:15010296; Hr<rh-8J>/Hr<rh-8J> PMID:9799606; Hr<rh-R>/Hr<rh-R> PMID:20080498
- Acer1 (alkaline ceramidase 1): Acer1<tm1a(EUCOMM)Wtsi>/Acer1<tm1a(EUCOMM)Wtsi> PMID:27126290; Acer1<tm1(KOMP)Vlcg>/Acer1<tm1(KOMP)Vlcg> PMID:29056331

Phenotype: dilated hair follicle infundibulum
the luminal space of one or more hair follicle infundibuli is increased in volume or area, sometimes with an increase of contained fluid or sebum
Identifier: MP:0010683
Synonyms: dermal pilary canal dilation; dermal piliary canal dilation; dilated dermal pilary canal; dilated dermal pilary canals; dilated dermal piliary canal; dilated dermal piliary canals
Parent terms: is a abnormal hair follicle infundibulum morphology; is a dilated hair follicle
